GO term: transposable element silencing by heterochromatin formation
Species: Danio rerio
Database: Gene Ontology annotations
Description: A transposable element silencing mechanism involving heterochromatin assembly. Heterochromatin is a chromatin conformation that is refractory to transcription.
Identifier: GO:0141005
Parent terms: is a transposable element silencing; is a constitutive heterochromatin formation
Child terms with annotated genes: transposable element silencing by piRNA-mediated heterochromatin formation (2); transposable element silencing by piRNA-mediated DNA methylation (4)
Aspect: biological process
Evidence codes: IEA electronic annotation; ISS sequence or structural similarity

Genes annotated directly (2):
- piwil2 (piwi-like RNA-mediated gene silencing 2): acts upstream of positive effect, ISS
- setdb1b (SET domain bifurcated histone lysine methyltransferase 1b): involved in, IEA

Further genes annotated to more specific terms (4):
piwil1, tdrd1, tdrd9, tdrd5
